ISL2 (ISL LIM homeobox 2)
Homo sapiens, ChEA3 tissue library, breast

Content: genes co-expressed with the factor in samples of this tissue

Co-expressed genes (299):
HROB, RPS23P1, C11orf42, CTD-2620I22.2, PIGPP2, OR5D3, MTND6P1, AC008173.1, RP11-703P11.1, RPS15AP7, MIPEPP2, OR4S2, CIMIP7, OR10J1, OR10AB1P, OR4C50P, RP1-127L4.10, RP11-468N14.6, OR7G15P, GAPDHP34, MTCO2P6, RP11-432M8.1, RPA2P2, RP11-548K12.12, USF2,
PRSS58, OR13C7, RP11-30P21.2, TPM3P3, MIX23P2, OR4C2P, OR2AT2P, ATG3P1, RP11-147B8.1, NAB2, DNAJC19P9, OR9M1P, FDPSP6, OR52H2P, OR2M7, SIGLEC7, AMELY, CTD-2533K21.3, OR2AM1P, OR2S2, UBQLN3, KCNJ18, GPR6, OR4D2, RP11-308N19.5,
RCVRN, OR7G3, RP11-125H8.1, RP11-235D19.4, RP11-611O2.2, IGLV8OR8-1, COX6CP2, SLCO3A1, RNF157, OR8T1P, C16orf90, GGT7, PTTG2, CCDC70, HSPD1P14, RP11-632K21.3, RP11-494M8.1, MT1JP, SOX30, OR1L6, ABHD17AP4, RP11-40H19.1, DLG4, RP11-558F24.2, RP11-548K12.13,
OR7E148P, OR11H4, RBM17P3, TSKS, HK2P1, LHX5, OR4D1, OR52Z1, OR2T34, BMS1P21, DUSP26, ENO4, SLC10A4, FSHB, CFAP65, NDUFS8, OR10J8P, AP004289.2, OR2F1, OR10J3, BTF3P11, CTNND2, RP11-384B12.2, RTL1, HMX3,
RBM22P12, OR3A1, RP11-747I9.1, RP11-456N14.6, OR4D7P, RP11-560I19.2, RP11-265B8.5, GPR45, SLC16A6P1, CTD-2290P7.1, AC006026.9, RP1-142F18.2, OR1J1, KCTD8, RP11-735A19.2, C22orf31, TAAR8, CACYBPP1, CAMKV, CYP26A1, OR52N4, NRXN1, GJA8, EEF1A1P32, RP11-368M16.10,
FOXB2, OR7C2, DUX4L4, OR2D2, CCDC60, CTD-2613O8.1, KCNG2, RPSAP44, FAM27E3, OR7A3P, CTD-2270N23.1, AC108938.5, NYAP1, MRPS11P1, NPM1P10, SIGLEC17P, CNGA2, IFITM5, RPL7P34, C1QL4, RP11-178D12.2, RP11-452K12.6, KDM4E, RP11-306K13.1, ZNF736P9Y,
HNRNPCP3, BRD7P2, FAM186B, CD2BP2, GTF3AP1, RABEPKP1, CTD-2054N24.1, CACNA1I, PITPNM2, ASIC5, AP1B1P1, EEF1A1P33, SYT2, AC092573.2, PGAM2, NDFIP1P1, SPRR2B, RP11-173G21.1, NPM1P17, HNRNPCP7, RP11-69L16.5, AAAS, TTC9B, MAP2K4P1, CH507-210P18.3,
OR52K3P, KLF7P1, CRYBA1, OR52U1P, GRIN2D, ULBP3, NAP1L5, BHLHE22, VEZF1P1, PGAM1P5, OR10J2P, ARMC12, R3HDM2P2, KLF16, FEV, SSU72L6, ADRA1A, SERTM1, SPATC1, ACOD1, KCNQ4, CCL15, WRAP53, KLF7, OR51D1,
RP11-6L6.2, TRAV13-2, AC115115.4, SAP18P2, OR8C1P, PRKACG, RP11-341A11.3, OR2AT1P, LSM7, CCDC134, OR52E8, MTCO1P31, RPL7AP6, RP11-973N13.2, TGFB1, TRPM3, AKAP3, LRFN1, FEZF1, IGHV1OR15-9, RBM10, ARMH4, KCNMB2, MTCO1P6, OR2T6,
OR11H7, TAF12, SPRR2F, RP11-249L12.1, ZIC5, RP4-576H24.4, OR52E5, RP11-134E15.2, RP11-358N4.3, DLL3, AC012497.2, GRIN2A, CHTF8P1, AC005559.3, SALL4P1, TCP11X3P, MT1M, ZSWIM9, PPP1R2B, EEF1A1P42, RP11-497J7.1, RP3-348I23.3, SST, GRIK4, ABCF2P1,
OR1E3, ATXN7L2, OR2T3, DNAI1, CTD-3162L10.5, PABPC1L2A, OTX1, RP11-241F15.5, AKR1B1P7, CA15P2, OR52K2, PAPPA2, RP11-401E5.2, VSX2, KDM3A, TULP1, PM20D1, HNRNPKP4, SIRPAP1, FRZB, TMEM196, DMAC2, UNC5CL, CFL1P4, RHOH,
ADAT3, ONECUT2, PHF2, TARDBPP2, OR4C6, HCFC2, ZCCHC3, OR5AP1P, MAPKAPK3, ST13P4, SOX14, FMO6P, SLC35H1, RPL7P20, NTRK3, ASXL1, RP11-347C18.4, EEF1A1P27, VPS35P1, RXFP3, RPE65, IGF2BP1, NFKBIL1, SNAP23P1
